Gene list: EPHB1
Species: Homo sapiens
Database: Harmonizome dataset PhosphoSitePlus Substrates of Kinases
Description: EPH receptor B1. Ephrin receptors and their ligands, the ephrins, mediate numerous developmental processes, particularly in the nervous system. Based on their structures and sequence relationships, ephrins are divided into the ephrin-A (EFNA) class, which are anchored to the membrane by a glycosylphosphatidylinositol linkage, and the ephrin-B (EFNB) class, which are transmembrane proteins. The Eph family of receptors are divided into 2 groups based on the similarity of their extracellular domain sequences and their affinities for binding ephrin-A and ephrin-B ligands. Ephrin receptors make up the largest subgroup of the receptor tyrosine kinase (RTK) family. The protein encoded by this gene is a receptor for ephrin-B family members. [provided by RefSeq, Jul 2008] (NCBI Entrez Gene Database, 2047)
Link: http://www.ncbi.nlm.nih.gov/gene/2047
Set type: kinase
Association: substrate-kinase associations from low-throughput or high-throughput phosphoproteomics data
Measurement: association by data aggregation

Genes (1):
STAT3
